Transcription factor: FOXD3 (forkhead box D3)
Species: Homo sapiens
Database: ChEA3 tissue library, adipose
Content: genes co-expressed with the factor in samples of this tissue

Co-expressed genes (300):
DEFB131A AC025263.3 RP11-58C22.1 GIMD1 RP3-511B24.5 UBE2Q2P11 KRT18P12 RP11-98L12.2 FAM25BP RP11-454P7.3 AC007228.8 HMGN2P38 HMGB3P20 FSTL5 PTMAP4 RNASE3 RP11-605P22.1 OOSP1 AC055876.1 FAM166AP1 SERPINA15P RP11-474N8.9 EEF1DP2 RP11-204M4.2 RAB40AL
NBPF5P DASS-23B5.1 DEFB109A RP11-643G16.4 RP3-391O22.3 RP11-193F5.4 AF001550.9 KRTAP5-2 COX7BP2 ZP3RP FAM187B2P RPL13P6 AC007272.3 LDC1P APOA4 FAM25A RP11-340E6.1 RFPL2 RPS10P28 LMAN1L CYP4A26P ANKRD18CP RP11-157L3.6 CYP4A27P RP11-613H2.1
MRPL42P4 HCG22 GLYCAM1 FAM3D RP11-6B6.3 GPR79P DEFB109B GLUD1P6 AC144568.4 CEACAM20 RP11-241F15.7 DEFA6 ACSM5P1 RP11-402G3.5 CTD-2666L21.1 ENPP7P3 TRGV1 RP11-727A23.1 PPP1R2P1 CALML3 AC007389.1 RP13-210D15.4 RP11-433C9.3 KCNK4 OR51B5
IFITM4P ARSLP1 AC000095.12 RP11-322E11.6 HMGN2P47 ALPP RP3-465N24.5 C11orf97 RP11-343C2.7 CPLX3 SERTM2 ZNF705A CEP164P1 LYPD8 PFN1P3 NBPF7P PDE4DIPP4 RP11-392E22.5 AC098826.5 SPINK7 CTC-295J13.3 ENPP7P2 AC073464.7 ENPP7P4 SIGLEC22P
RP11-64D22.5 UBE2L2 ALPI CTD-2313N18.7 RPS21P4 RP11-382B18.5 RP11-15B24.3 ANOS2P RFPL1 YTHDF3 ANTXRLP1 HNRNPA1P7 RP11-231C14.6 RP11-303G3.6 RP11-404P21.9 INHCAP SLC6A19 KHDRBS2 SPTLC1P1 RP11-403I13.4 AC016582.2 RP11-84A14.6 C3orf85 ESRRAP2 RP11-123K3.4
RP11-672F9.1 OR52H2P HMGN2P19 TDH CLCA4 RP11-885B4.2 RNASE7 RP11-96L14.7 VPS11 LY6D AC092835.2 PPP1R2 UPK1A SMURF2P1 RP11-23J9.6 HSFY2 GRM5 SLC39A12 OR6F1 UGT2B17 FAM238A DAQB-331I12.15 DPPA2P4 RP11-407P15.1 ZCCHC12
BMS1P7 AC004381.8 RPL23AP74 WASHC2FP RP11-343C2.9 CLVS2 PGBD4P3 SMIM2 CCDC196 PFN1P4 ACSM4 MRPL35P3 RP11-1223D19.1 TRGV3 DDN CTC-250P20.2 CTD-2285G11.1 CTD-2547E10.6 PRSS51 MS4A15 RP11-508N22.9 RP11-403I13.9 CD99P1 CCDC150P1 RP11-403P17.5
RPS10P14 AC009120.3 PSPC1P1 RP11-848G14.2 CTD-2207L17.1 LA16C-60H5.7 BMS1P4 MIPEPP3 TMEM238L SRP54-AS1 ACMSD DUXAP8 TRIM31 RP11-23J9.7 LRRC7 DEFB109D CFAP47 ENPP7P1 LINC00674 MGAM2 SPDYE18 UBE2Q2P6 RP11-119J18.1 RP11-157F24.1 PFN1P6
GLUD1P2 RP4-614O4.11 RP11-307N16.6 RNY4P13 RP11-113C12.4 RP11-697N18.3 FAM86FP RP11-1223D19.2 RP11-55J15.2 RP11-77K12.5 AC005779.2 CIMIP6 PARP4P3 OR2A4 ANKFN1 STRIP1 CSPG4P5 LGALS9DP RPSAP41 RP11-586K12.13 HNRNPA1P57 RP11-763B22.3 SPINK13 RP1-37E16.12 BP-2171C21.2
RP11-248C1.3 TMEM132D KCNJ10 CDX1 CATSPERZ NDP RP11-74C1.2 PCBP2 RP11-505K9.4 UGT2B7 CCDC192 ENPP7P7 RP11-403F21.4 AGAP13P CA7 RPL23AP34 RP11-213G2.1 SYT13 BRINP3 TAS2R12P XX-FW81066F1.2 CDH9 RPL23AP2 APOA1 C3orf86P
CR848007.2 TMEM191B AC092798.2 SLC25A24P1 RP11-506K19.1 CTXN2 RPSAP51 EEF1DP7 OR2A1 RP11-104G3.2 AC243587.1 HMGN2P5 H3P4 RAB3A RPL23AP1 RPL7P42 CTNNA2 RP11-392E22.9 SI GAD1 MT1X RP11-506B6.7 RP11-402G3.3 CPSF1P1 RPL23AP53
CHRM1 FAM91A3P ST3GAL1P1 RP11-425L10.1 AC010642.2 RP11-795F19.5 RPL23AP64 HHATL BMS1P17 RP11-100G15.12 RP11-330M2.4 AC129778.2 RP11-741G21.1 ZBTB45P1 GCSHP3 RP11-119D9.4 ERICH6 IDI2 GJA9 NUP210P3 KCNQ2 RP11-81A22.5 RP11-111F5.5 AP005242.1 RP11-481L19.3
